# antisocial personality disorder

Organism: Drosophila melanogaster
Source: Alliance of Genome Resources disease annotations
Evidence codes: IEA electronic annotation

A personality disorder that involves a pervasive pattern of disregard for, and violation of, the rights of others that begins in childhood or early adolescence and continues into adulthood.

Associated genes (7):
- 5-HT1A (5-hydroxytryptamine (serotonin) receptor 1A): implicated via orthology, IEA based on HTR1B (Hsa)
- 5-HT1B (5-hydroxytryptamine (serotonin) receptor 1B): implicated via orthology, IEA based on HTR1B (Hsa)
- CG10226 (uncharacterized protein): implicated via orthology, IEA based on ABCB1 (Hsa)
- Mdr49 (Multi drug resistance 49): implicated via orthology, IEA based on ABCB1 (Hsa)
- Mdr50 (Multi drug resistance 50): implicated via orthology, IEA based on ABCB1 (Hsa)
- Mdr65 (Multi drug resistance 65): implicated via orthology, IEA based on ABCB1 (Hsa)
- stg1 (stargazin-like protein): implicated via orthology, IEA based on Cacng8 (Mmu)

Identifier: DOID:10939
Synonyms: antisocial behavior; Antisocial Behavior Following Childhood Maltreatment, Susceptibility To; Antisocial Personalities; Antisocial Personality; Antisocial Personality Disorders; asocial personality
Parent terms: is a personality disorder
